membrane repolarization
Canis lupus familiaris, Gene Ontology annotations

The process in which ions are transported across a membrane such that the membrane potential changes in the repolarizing direction, toward the steady state potential. For example, the repolarization during an action potential is from a positive membrane potential towards a negative resting potential.

Identifier: GO:0086009
Parent terms: is a regulation of membrane potential
Child terms with annotated genes: membrane repolarization during action potential (13); cardiac muscle cell membrane repolarization (12)
Aspect: biological process
Evidence codes: IEA electronic annotation

Genes annotated directly: involved in, IEA (6):
KCNIP2 KCNH2 KCNQ1 ATP1B1 KCNE2 SLC24A4

Further genes annotated to more specific terms (10):
KCNJ8, DLG1, A0A8I3P4I4, KCNA5, KCNE3, A0A8I3PYI8, KCNE5, SCN2B, KCNH6, KCNA1
